s100a10
Homo sapiens, Harmonizome dataset GeneRIF Biological Term Annotations

S100 calcium binding protein A10. The protein encoded by this gene is a member of the S100 family of proteins containing 2 EF-hand calcium-binding motifs. S100 proteins are localized in the cytoplasm and/or nucleus of a wide range of cells, and involved in the regulation of a number of cellular processes such as cell cycle progression and differentiation. S100 genes include at least 13 members which are located as a cluster on chromosome 1q21. This protein may function in exocytosis and endocytosis. [provided by RefSeq, Jul 2008] (NCBI Entrez Gene Database, 6281)

Set type: biological term
Association: gene-biological term associations from literature-supported statements describing functions of genes
Measurement: association by literature curation

Genes (11):
IL10, PML, RARA, VWF, TAGLN, S100A1, ANXA2, AHNAK, S100A10, ACTA1, COX7A2
